Organism: Homo sapiens
Source: Harmonizome dataset NURSA Protein-Protein Interactions
Set type: interacting protein
Association: protein-protein associations by co-occurrence of proteins in complexes recovered using IP-MS
Measurement: protein complex by immuno-precipitation followed by mass spectrometry

Genes (3):
PEBP1 CFL2 TAGLN3

Gene list: SOD1
superoxide dismutase 1, soluble. The protein encoded by this gene binds copper and zinc ions and is one of two isozymes responsible for destroying free superoxide radicals in the body. The encoded isozyme is a soluble cytoplasmic protein, acting as a homodimer to convert naturally-occuring but harmful superoxide radicals to molecular oxygen and hydrogen peroxide. The other isozyme is a mitochondrial protein. Mutations in this gene have been implicated as causes of familial amyotrophic lateral sclerosis. Rare transcript variants have been reported for this gene. [provided by RefSeq, Jul 2008] (NCBI Entrez Gene Database, 6647)
Link: http://www.ncbi.nlm.nih.gov/gene/6647
